positive regulation of developmental growth
Gallus gallus, Gene Ontology annotations

Any process that activates, maintains or increases the rate of developmental growth.

Identifier: GO:0048639
Synonyms: up regulation of developmental growth; up-regulation of developmental growth; upregulation of developmental growth
Parent terms: is a positive regulation of growth; is a regulation of developmental growth; is a positive regulation of developmental process
Regulates: positively regulates developmental growth
Child terms with annotated genes: positive regulation of multicellular organism growth (7); positive regulation of skeletal muscle tissue regeneration (4); positive regulation of axon extension (15); positive regulation of synaptic assembly at neuromuscular junction (1); positive regulation of organ growth (16); positive regulation of skeletal muscle tissue growth (2); positive regulation of collateral sprouting (3); positive regulation of dendrite extension (9)
Aspect: biological process
Evidence codes: IEA electronic annotation

Genes annotated directly (3):
- AGR2 (anterior gradient 2, protein disulphide isomerase family member): involved in, IEA
- INSR (insulin receptor): involved in, IEA
- PLCB1 (phospholipase C beta 1): involved in, IEA

Further genes annotated to more specific terms (54):
A0A8V0ZS95 ACACB AGRN BMP10 BMPR1A BMPR2 CAPN3 CD36 CDH2 CPNE9 DLL1 DSCAM EFNA5 ERBB4 GHR GHRHR GHSR GLI1 GOLGA4 IGF1 IGF2 ISLR ISLR2 ITSN2 JUP
LOC101748755 MAP3K13 MAPK3 MUL1 NOTCH1 NTN1 NTRK2 PARK2 PIM1 POU4F2 PROX1 RASAL1 RBPJ RIMS1 SEMA4D SEMA7A SH3PXD2B SMO SYT17 SYT4 TBX2 TBX20 TRPV2 TWF2 VIL1
VIM YAP1 ZFPM2 ZFYVE27
